# ABprppaaa

Organism: Caenorhabditis elegans
Source: Alliance of Genome Resources curated wild-type expression

embryonic cell

Genes expressed here (4):
- hlh-2 (Helix-loop-helix protein hlh-2): (Nematoda Life Stage, immunohistochemistry) PMID:9187144
- ten-1 (EGF-like domain-containing protein;Teneurin-1;Tox-GHH domain-containing protein): (Nematoda Life Stage, in situ reporter) PMID:15936327
- elt-6 (Transcription factor elt-6): (Nematoda Life Stage, in situ reporter) PMID:11532911
- egl-18 (Putative transcription factor egl-18): (Nematoda Life Stage, in situ reporter) PMID:11532911

Identifier: WBbt:0006583
Parent terms: is a embryonic cell
